Organism: Homo sapiens
Source: miEAA, miRWalk GO mature

microRNAs (44):
hsa-miR-99b-5p hsa-miR-103a-3p hsa-miR-130b-3p hsa-miR-124-3p hsa-miR-22-3p hsa-miR-20a-5p hsa-miR-106b-5p hsa-miR-335-5p hsa-miR-652-3p hsa-miR-186-5p hsa-let-7b-5p hsa-miR-625-5p hsa-miR-378a-3p hsa-let-7f-5p hsa-miR-133a-3p hsa-miR-361-5p hsa-miR-21-5p hsa-miR-16-5p hsa-miR-215-5p hsa-miR-26a-5p hsa-miR-484 hsa-miR-93-5p hsa-miR-23b-3p hsa-miR-27a-3p hsa-miR-212-3p
hsa-miR-1-3p hsa-miR-132-3p hsa-miR-223-3p hsa-miR-29b-3p hsa-miR-192-5p hsa-miR-675-5p hsa-miR-106a-5p hsa-miR-1260b hsa-miR-17-5p hsa-let-7a-5p hsa-miR-99a-5p hsa-miR-125b-5p hsa-miR-33a-5p hsa-miR-100-5p hsa-miR-125a-5p hsa-miR-149-5p hsa-miR-26b-5p hsa-miR-9-5p hsa-miR-218-5p

microRNA set: GO0043353 enucleate erythrocyte differentiation
